positive regulation of translation
Gallus gallus, Gene Ontology annotations

Any process that activates or increases the frequency, rate or extent of the chemical reactions and pathways resulting in the formation of proteins by the translation of mRNA or circRNA.

Identifier: GO:0045727
Synonyms: positive regulation of protein anabolism; positive regulation of protein biosynthesis; positive regulation of protein biosynthetic process; positive regulation of protein formation; positive regulation of protein synthesis; up regulation of protein biosynthetic process
Parent terms: is a regulation of translation; is a positive regulation of gene expression; is a positive regulation of protein metabolic process
Regulates: positively regulates translation
Child terms with annotated genes: positive regulation of translation in response to stress (3); positive regulation of translational elongation (2); positive regulation of translational termination (1); positive regulation of translational initiation (23); positive regulation of mitochondrial translation (9); positive regulation of cytoplasmic translation (10)
Aspect: biological process
Evidence codes: IBA biological aspect of ancestor; IDA direct assay; IEA electronic annotation

Genes annotated directly (1):
- EN2 (engrailed homeobox 2): involved in, IDA PMID:16267555

Genes annotated directly: involved in, IEA (23):
- YTHDF3 (YTH N6-methyladenosine RNA binding protein 3)
- METTL3 (methyltransferase like 3)
- NSUN5 (NOP2/Sun RNA methyltransferase family member 5)
- PRKDC (protein kinase, DNA-activated, catalytic polypeptide)
- OGT (O-linked N-acetylglucosamine (GlcNAc) transferase)
- NAT10 (N-acetyltransferase 10)
- HNRNPD (heterogeneous nuclear ribonucleoprotein D)
- MIF4GD (MIF4G domain containing)
- PLD1 (phospholipase D1)
- CSDE1 (cold shock domain containing E1)
- FAM46B (family with sequence similarity 46 member B)
- PCIF1 (PDX1 C-terminal inhibiting factor 1)
- ZCCHC4 (zinc finger CCHC-type containing 4)
- THBS1 (thrombospondin 1)
- MTOR (mechanistic target of rapamycin)
- EIF6 (eukaryotic translation initiation factor 6)
- RPS6KB1 (ribosomal protein S6 kinase B1)
- AGO2 (argonaute 2, RISC catalytic component)
- CTIF (CBP80/20-dependent translation initiation factor)
- RPS27L (ribosomal protein S27 like)
- PLXNB2 (plexin B2)
- FAM129A (family with sequence similarity 129 member A)
- ERBB2 (erb-b2 receptor tyrosine kinase 2)

Genes annotated directly: involved in, IBA (4):
LARP1, LARP1B, LARP4B, SSB

Genes annotated directly: involved in, IBA; IEA (7):
- FMR1 (Fragile X messenger ribonucleoprotein 1)
- FXR1 (FMR1 autosomal homolog 1)
- GUF1 (GUF1 homolog, GTPase)
- PRR16 (proline rich 16)
- RPL5 (ribosomal protein L5)
- UPF3A (UPF3A regulator of nonsense mediated mRNA decay)
- UPF3B (UPF3B regulator of nonsense mediated mRNA decay)

Further genes annotated to more specific terms (40):
DAZL, NFAT5, DNAJC3, EIF2B1, PRRC2B, MPV17L2, YTHDF2, COA3, EIF2B5, PAIP1, EIF4G1, IGF2BP1, DHX29, EIF2B4, HNRNPU, UHMK1, LIN28A, PKLR, A0A8V0X0N6, LOC101750560, DHX36, RPUSD3, JMJD4, EIF2B3, TRUB2,
SLC6A6, SMYD5, FASTKD3, NCK1, CNBP, BOLL, KHDRBS1, RPUSD4, EIF2B2, PKP1, SH3BGRL, USP16, YBX1, RPS6KB2, HABP4
